# succinate-CoA ligase complex (ADP-forming)

Organism: Aspergillus nidulans FGSC A4
Source: Gene Ontology annotations
Aspect: cellular component
Evidence codes: IBA biological aspect of ancestor

A heterodimeric enzyme complex, composed of an alpha and beta chain, most usually found in (but not limited to) bacteria. Functions in the TCA cycle, hydrolyzing succinyl-CoA into succinate and CoA, thereby forming ATP.

Genes annotated directly (2):
- ANIA_01193 (putative succinyl-CoA synthetase subunit alpha): part of, IBA
- ANIA_02295 (succinate--CoA ligase (GDP-forming) subunit alpha): part of, IBA

Identifier: GO:0009361
Synonyms: succinyl-CoA synthetase, ADP-forming
Parent terms: is a succinate-CoA ligase complex
